# genitalia morphogenesis

Organism: Bos taurus
Source: Gene Ontology annotations
Aspect: biological process
Evidence codes: IEA electronic annotation

The process in which the anatomical structures of genitalia are generated and organized. The genitalia are the organs of reproduction or generation, external and internal.

Genes annotated directly (2):
- NEUROG1 (neurogenin 1): involved in, IEA
- TIFAB (TIFA inhibitor): involved in, IEA

Further genes annotated to more specific terms (1):
NIPBL

Identifier: GO:0035112
Parent terms: is a developmental process involved in reproduction; is a animal organ morphogenesis; part of genitalia development
Child terms with annotated genes: external genitalia morphogenesis (1)
